# PMC7338574-Data_Sheet_1.docx-0-RUNX1_RUNX1

Organism: Homo sapiens
Source: Harmonizome dataset Rummagene Transcription Factor Associations 2026
Set type: transcription factor
Association: gene-transcription factor associations from automated text-mining of biomedical literature
Measurement: association by text-mining

Genes (14):
TSC1 SMAD4 TERT SPOP SF3B1 SETD2 TGFBR2 TSC2 STK11 SYNE1 TCF12 SOX2 SMO TP53

Study: PMC7338574
